PPP2R5C (Homo sapiens): relations recorded in curated interaction databases

PPP2R5C interacts with AGPAT1 (BioGRID) [PMID 33961781]; ALDH2 (BioGRID) [PMID 26186194, 28514442, 33961781]; ALDH3A1 (BioGRID) [PMID 28514442, 33961781]; API5 (BioGRID) [PMID 26344197]; APP (BioGRID) [PMID 21832049]; ASXL2 (BioGRID) [PMID 33995658]; ATM (IntAct/BioGRID) [PMID 21460856]; AXIN1 (IntAct/HPRD) [PMID 10698523, 17510365]; BAD (IntAct/BioGRID) [PMID 31980649]; BAG1 (BioGRID) [PMID 34428256]; BRCA1 (BioGRID) [PMID 22990118]; BUB1B (BioGRID) [PMID 23345399]; C18orf21 (BioGRID) [PMID 33961781]; C9orf78 (BioGRID) [PMID 35241646]; CA8 (BioGRID) [PMID 26186194, 28514442, 33961781]; CBX1 (BioGRID) [PMID 35271311]; CCNG1 (IntAct/BioGRID) [PMID 21460856, 26186194, 28514442, 33961781]; CCNG2 (BioGRID) [PMID 11956189, 28514442, 33961781]; CCR1 (BioGRID) [PMID 33961781]; CERS3 (BioGRID) [PMID 33961781]; CERT1 (BioGRID) [PMID 22863883]; CHEK2 (IntAct/BioGRID/HPRD) [PMID 15380617, 23178491]; CHRDL2 (BioGRID) [PMID 33961781]; CIP2A (BioGRID) [PMID 28174209]; CIR1 (BioGRID) [PMID 33961781].
PPP2R5C interacts with CNOT9 (BioGRID) [PMID 26344197]; CUL3 (BioGRID) [PMID 35563538]; DZIP1 (IntAct) [PMID 21878643]; EGFR (BioGRID) [PMID 23956138, 24797263]; EP300 (IntAct/BioGRID/HPRD) [PMID 15632055]; ESR1 (IntAct/BioGRID) [PMID 31527615]; FAF1 (BioGRID) [PMID 22863883]; FAM13A (IntAct/BioGRID) [PMID 32203420]; FAM43A (IntAct/BioGRID) [PMID 26186194, 28514442, 33961781]; FANCD2 (BioGRID) [PMID 31180492]; FHOD1 (BioGRID) [PMID 33961781]; FKBP5 (BioGRID) [PMID 35271311]; GJB5 (BioGRID) [PMID 33961781]; GNG8 (BioGRID) [PMID 33961781]; GOPC (BioGRID) [PMID 21988832]; GOT1 (BioGRID) [PMID 33961781]; HCN1 (BioGRID) [PMID 33961781]; HDAC6 (BioGRID) [PMID 35676659]; HNRNPA2B1 (IntAct/BioGRID) [PMID 30021884]; HSPA5 (BioGRID) [PMID 33961781]; HTT (BioGRID) [PMID 35831314]; IER3 (IntAct/BioGRID/HPRD) [PMID 16456541]; JMJD6 (BioGRID) [PMID 22863883]; KAT6A (BioGRID) [PMID 33995658]; KLK10 (BioGRID) [PMID 33961781].
PPP2R5C interacts with LSM6 (BioGRID) [PMID 26344197]; LSM7 (BioGRID) [PMID 26344197]; MAPK1 (IntAct/BioGRID) [PMID 16456541]; MATN2 (BioGRID) [PMID 33961781]; MBD4 (BioGRID) [PMID 33961781]; MBP (BioGRID) [PMID 15380617]; MCM2 (BioGRID) [PMID 25963833]; MDM2 (IntAct/BioGRID) [PMID 21460856]; NRSN1 (BioGRID) [PMID 33961781]; OGT (BioGRID) [PMID 32994395]; OR2A4 (BioGRID) [PMID 33961781]; OR2L13 (BioGRID) [PMID 33961781]; P2RX6 (BioGRID) [PMID 33961781]; PACSIN2 (BioGRID) [PMID 22863883]; PAXIP1 (BioGRID) [PMID 22990118]; PHF11 (BioGRID) [PMID 33961781]; PIGT (BioGRID) [PMID 33961781]; PINK1 (BioGRID) [PMID 33961781]; PLEKHA4 (BioGRID) [PMID 31091453]; POLD1 (BioGRID) [PMID 26344197]; PPIL4 (BioGRID) [PMID 35831314]; PPP1CA (IntAct/DIP/BioGRID) [PMID 25487150]; PPP1CB (IntAct/DIP/BioGRID) [PMID 25487150]; PPP1CC (IntAct/DIP/BioGRID) [PMID 25487150]; PPP2CA (IntAct/DIP/BioGRID) [PMID 1328865, 7592815, 8703017, 10675325, 15380617, 16456541 and 11 more].
PPP2R5C interacts with PPP2CB (IntAct/BioGRID) [PMID 19156129, 26186194, 27880917, 28514442, 33961781]; PPP2R1A (IntAct/DIP/BioGRID) [PMID 8617797, 15380617, 17245430, 17529992, 18782753, 19156129 and 9 more]; PPP2R1B (IntAct/BioGRID/HPRD) [PMID 8703017, 11929880, 16456541, 17540176, 26344197]; PPP2R2A (BioGRID) [PMID 26344197, 35831314]; PPP2R2B (BioGRID) [PMID 33961781]; PPP2R5A (BioGRID/HPRD) [PMID 8703017, 11929880, 23345399, 33961781, 35831314]; PPP2R5B (BioGRID/HPRD) [PMID 8703017, 33961781]; PPP2R5D (HPRD) [PMID 8703017]; PPP2R5E (BioGRID/HPRD) [PMID 8703017, 26344197]; PPP4C (BioGRID) [PMID 33961781]; PRKCD (HPRD) [PMID 11959144]; PRKN (BioGRID) [PMID 35256949, 35509820]; PRMT1 (BioGRID) [PMID 34728620]; PRR14 (IntAct/BioGRID) [PMID 28514442, 33961781]; PSMG3 (BioGRID) [PMID 22863883]; PTGES3 (BioGRID) [PMID 35271311]; PTPA (BioGRID/HPRD) [PMID 8703017, 35831314]; PTPN14 (IntAct) [PMID 22898364]; PXN (HPRD) [PMID 10675325]; RAD51AP1 (BioGRID) [PMID 26186194, 28514442]; RAF1 (IntAct) [PMID 16239230]; RELN (BioGRID) [PMID 33961781]; RHBDD1 (BioGRID) [PMID 33961781]; RIGI (BioGRID) [PMID 32513696]; RNF115 (BioGRID) [PMID 33961781].
PPP2R5C interacts with RNF4 (BioGRID) [PMID 29180619]; RPN2 (BioGRID) [PMID 36168628]; RPS21 (BioGRID) [PMID 35831314]; S100A4 (BioGRID) [PMID 26496610]; SGO1 (BioGRID/HPRD) [PMID 16541024, 23901111, 33961781]; SKA1 (BioGRID) [PMID 26496610]; SLC25A6 (BioGRID) [PMID 33961781]; SLC6A1 (BioGRID) [PMID 33961781]; SNCA (BioGRID) [PMID 36634849]; SNX27 (BioGRID) [PMID 28514442, 33961781]; SOX2 (IntAct/BioGRID) [PMID 23667531]; ST6GALNAC6 (BioGRID) [PMID 33961781]; SWAP70 (BioGRID) [PMID 22863883]; TBC1D3 (BioGRID) [PMID 22348058]; TP53 (IntAct/BioGRID) [PMID 17245430, 21460856, 25241761]; TRIM25 (BioGRID) [PMID 29117863]; TRIM37 (BioGRID) [PMID 33194618]; TRIM67 (BioGRID) [PMID 36215168]; UBE2U (BioGRID) [PMID 33961781]; UGP2 (BioGRID) [PMID 22863883]; WNT3A (BioGRID) [PMID 33961781]; YWHAB (BioGRID) [PMID 35271311]; YWHAE (BioGRID) [PMID 35271311]; YWHAZ (BioGRID) [PMID 35271311].